Organism: Drosophila melanogaster
Source: FlyEnrichr library GO Molecular Function 2018
Set type: genes annotated to a Gene Ontology molecular function

Genes (14):
- Bmcp (bmcp)
- CG1628 (uncharacterized protein)
- CG16736 (uncharacterized protein)
- colt (congested-like trachea)
- Dic1 (Dicarboxylate carrier 1)
- Dic2 (Dicarboxylate carrier 2)
- Dic3 (Dicarboxylate carrier 3)
- Dic4 (Dicarboxylate carrier 4)
- DPCoAC (Dephosphocoenzyme A carrier)
- frc (fringe connection)
- MME1 (Mitochondrial Magnesium Exporter 1)
- Nha2 (Na[+]/H[+] hydrogen antiporter 2)
- Tpc1 (Thiamine pyrophosphate carrier protein 1)
- Tpc2 (Thiamine pyrophosphate carrier protein 2)

Gene set: antiporter activity (GO:0015297)
